microRNA set: response to redox state (GO:0051775)
Species: Mus musculus
Database: miEAA, GO Annotations indirect mature

microRNAs (43):
mmu-miR-27b-3p mmu-miR-17-5p mmu-miR-669f-3p mmu-miR-342-3p mmu-miR-3473a mmu-miR-19b-3p mmu-miR-511-3p mmu-miR-181a-5p mmu-miR-297b-3p mmu-miR-466n-3p mmu-miR-466a-3p mmu-miR-155-5p mmu-miR-24-3p mmu-miR-466e-3p mmu-miR-149-5p mmu-miR-301b-3p mmu-miR-30e-5p mmu-miR-1264-3p mmu-miR-185-5p mmu-miR-425-5p mmu-miR-362-3p mmu-miR-883b-5p mmu-miR-26a-5p mmu-miR-760-5p mmu-miR-344d-3p
mmu-miR-324-3p mmu-miR-466d-3p mmu-miR-1912-3p mmu-miR-340-5p mmu-miR-466i-3p mmu-miR-15a-5p mmu-miR-329-3p mmu-miR-669m-3p mmu-miR-142a-3p mmu-miR-1943-5p mmu-miR-344e-3p mmu-miR-9-5p mmu-miR-467g mmu-miR-410-3p mmu-miR-377-3p mmu-miR-882 mmu-miR-466l-3p mmu-miR-124-3p
